Riddle syndrome
Rattus norvegicus, Alliance of Genome Resources disease annotations

A syndrome that is characterized by increased radiosensitivity, immunodeficiency, mild motor control and learning difficulties, facial dysmorphism, and short stature, and that has material basis in homozygous or compound heterozygous mutation in the ring finger protein 168 (RNF168) gene on chromosome 3q29.

Identifier: DOID:0090113
Synonyms: radiosensitivity-immunodeficiency-dysmorphic features-learning difficulties syndrome; RIDL; RNF168 deficiency; RNF168-related condition
Parent terms: is a autosomal recessive disease; is a syndrome; is a primary immunodeficiency disease; is a learning disability; is a Craniofacial Abnormalities
Evidence codes: IEA electronic annotation

Associated genes (1):
- Rnf168 (ring finger protein 168): implicated via orthology, IEA based on RNF168 (Hsa), Rnf168 (Mmu)
